growth hormone secretion
Gallus gallus, Gene Ontology annotations

The regulated release of growth hormone from secretory granules into the blood.

Identifier: GO:0030252
Synonyms: somatotropin secretion
Parent terms: is a peptide hormone secretion
Aspect: biological process
Evidence codes: IDA direct assay

Genes annotated directly (1):
- NR3C1 (nuclear receptor subfamily 3 group C member 1): involved in, IDA (occurs in pituitary gland cell) PMID:15070856
